Hypersensitivity pneumonitis
Homo sapiens, Human Phenotype Ontology gene annotations

Hypersensitivity pneumonitis involves inhalation of an antigen. This leads to an exaggerated immune response and a following inflammation of the alveoli within the lungs. The main feature of chronic hypersensitivity pneumonitis on lung biopsies is expansion of the interstitium by lymphocytes accompanied by an occasional multinucleated giant cell or loose granuloma. After exposure to the provoking antigen, following symptoms can be seen: fever, chills, malaise, cough, hemoptysis, chest tightness, dyspnea, rash, swelling and headache and can be completely reversible, based on the duration of the illness, categorized as acute (HP:0011009), subacute (HP:0011011), and chronic (HP:0011010).

Identifier: HP:0006516
Parent terms: is a Abnormal pulmonary interstitial morphology

Genes with this phenotype in their diseases (1):
- HLA-DPB1 (major histocompatibility complex, class II, DP beta 1): Chronic beryllium disease (ORPHA:133, very frequent)
